Gene set: intermediate filament
Species: Homo sapiens
Database: Harmonizome dataset GO Cellular Component Annotations 2015
Description: A cytoskeletal structure that forms a distinct elongated structure, characteristically 10 nm in diameter, that occurs in the cytoplasm of eukaryotic cells. Intermediate filaments form a fibrous system, composed of chemically heterogeneous subunits and involved in mechanically integrating the various components of the cytoplasmic space. Intermediate filaments may be divided into five chemically distinct classes: Type I, acidic keratins; Type II, basic keratins; Type III, including desmin, vimentin and others; Type IV, neurofilaments and related filaments; and Type V, lamins. (Gene Ontology, GO_0005882)
Link: http://amigo.geneontology.org/amigo/term/GO:0005882
Set type: cellular component

Genes (184):
BFSP1, BFSP2, CASP14, CLIP1, DES, DLGAP2, DSP, DST, EIF6, FBF1, FLG, GFAP, GJA1, GPER1, IFFO1, IFFO2, INA, JUP, KRT1, KRT10, KRT12, KRT13, KRT14, KRT15, KRT16,
KRT17, KRT18, KRT19, KRT2, KRT20, KRT222, KRT23, KRT24, KRT25, KRT26, KRT27, KRT28, KRT3, KRT31, KRT32, KRT33A, KRT33B, KRT35, KRT36, KRT37, KRT38, KRT39, KRT40, KRT5, KRT6A,
KRT6B, KRT6C, KRT7, KRT71, KRT72, KRT73, KRT74, KRT75, KRT76, KRT77, KRT78, KRT79, KRT8, KRT80, KRT81, KRT82, KRT83, KRT84, KRT85, KRT86, KRT9, KRTAP1-1, KRTAP1-3, KRTAP1-4, KRTAP1-5,
KRTAP10-1, KRTAP10-10, KRTAP10-11, KRTAP10-12, KRTAP10-2, KRTAP10-3, KRTAP10-6, KRTAP10-7, KRTAP10-8, KRTAP11-1, KRTAP12-1, KRTAP12-2, KRTAP12-3, KRTAP12-4, KRTAP13-1, KRTAP13-2, KRTAP13-3, KRTAP13-4, KRTAP15-1, KRTAP16-1, KRTAP17-1, KRTAP19-1, KRTAP19-2, KRTAP19-3, KRTAP19-4,
KRTAP19-5, KRTAP19-6, KRTAP19-7, KRTAP19-8, KRTAP2-1, KRTAP2-2, KRTAP20-1, KRTAP20-2, KRTAP20-3, KRTAP21-1, KRTAP21-2, KRTAP21-3, KRTAP22-1, KRTAP22-2, KRTAP23-1, KRTAP24-1, KRTAP25-1, KRTAP26-1, KRTAP27-1, KRTAP29-1, KRTAP3-1, KRTAP3-2, KRTAP3-3, KRTAP4-1, KRTAP4-11,
KRTAP4-12, KRTAP4-2, KRTAP4-3, KRTAP4-4, KRTAP4-5, KRTAP4-6, KRTAP4-8, KRTAP4-9, KRTAP5-1, KRTAP5-10, KRTAP5-11, KRTAP5-2, KRTAP5-3, KRTAP5-4, KRTAP5-5, KRTAP5-6, KRTAP5-7, KRTAP5-8, KRTAP5-9, KRTAP6-1, KRTAP6-2, KRTAP7-1, KRTAP8-1, KRTAP9-1, KRTAP9-2,
KRTAP9-3, KRTAP9-4, KRTAP9-6, KRTAP9-7, KRTAP9-8, KRTAP9-9, LDLRAP1, LMNA, LMNB1, LMNB2, LMNTD1, LOC100996750, MICAL1, MNS1, MYO5A, NARF, NCKIPSD, NEFH, NEFL, NEFM, NES, NRP1, PKP1, PKP2, PNN,
PRPH, SHANK2, SLC1A4, SYNC, SYNM, TCHP, TLK2, UPP2, VIM
